Genetic Hypertension
Homo sapiens, Harmonizome dataset DisGeNET Gene-Disease Associations

Link: https://www.disgenet.org/browser/0/1/0/C0598428
Set type: disease
Association: gene-disease associations curated from genetic association studies
Measurement: genetic association by data aggregation from genome-wide association and other genetic association studies

Genes (32):
LPL, PLA2G6, CUL3, PTH, CD36, CHEK2, GNB3, ADRB2, HSD11B2, PLA2G1B, ADRA2B, EDN1, ACE, LPAR2, PTHLH, SSTR4, PPP3R1, BRS3, EDNRA, REN, WNK4, GPR42, ADIPOQ, CXCR6, CHGA,
AGT, WNK1, ADRA1A, PLA2G2A, ACKR3, PDE3A, APOE
